# long-chain-alcohol oxidase activity

Organism: Gallus gallus
Source: Gene Ontology annotations
Aspect: molecular function
Evidence codes: IEA electronic annotation

Catalysis of the reaction: 2 long-chain alcohol + O2 = 2 long-chain aldehyde + 2 H2O.

Genes annotated directly (1):
- ALDH3A2 (aldehyde dehydrogenase 3 family member A2): enables, IEA

Identifier: GO:0046577
Synonyms: fatty alcohol oxidase activity; long-chain fatty alcohol oxidase activity
Parent terms: is a oxidoreductase activity, acting on the CH-OH group of donors, oxygen as acceptor
